Organism: Homo sapiens
Source: Human Phenotype Ontology gene annotations

Genes with this phenotype in their diseases (2):
- CARD11 (caspase recruitment domain family member 11): BENTA disease (OMIM:616452, 1/1)
- TRAF3 (TNF receptor associated factor 3): immunodeficiency 132B (OMIM:621096, 3/3)

Phenotype: Lymphoid hyperplasia
An abnormal bone marrow finding characterized by many poorly circumscribed and occasionally confluent lymphoid nodules. The nodules contain small and uniform lymphocytes with rounded nuclei, clumped chromatin, and without prominent nucleoli.
Identifier: HP:0034839
Parent terms: is a Abnormal bone marrow cell morphology
